Organism: Mus musculus
Source: Gene Ontology annotations (part 1 of 4)
Aspect: biological process
Evidence codes: EXP inferred from experiment; IBA biological aspect of ancestor; IC inferred by curator; IDA direct assay; IEA electronic annotation; IEP expression pattern; IGI genetic interaction; IMP mutant phenotype; IPI physical interaction; ISA sequence alignment; ISO sequence orthology; ISS sequence or structural similarity; NAS non-traceable author statement; TAS traceable author statement

Genes annotated directly (782):
- Aamdc: acts upstream of or within, IDA (positively regulates transcription by RNA polymerase II) PMID:22279136
- Ablim1: acts upstream of or within, IMP (positively regulates transcription by RNA polymerase II) PMID:17194709
- Ablim2: acts upstream of or within, IMP (positively regulates transcription by RNA polymerase II) PMID:17194709
- Ablim3: acts upstream of or within, IMP (positively regulates transcription by RNA polymerase II) PMID:17194709
- Abra: acts upstream of or within, IDA (positively regulates transcription by RNA polymerase II) PMID:17194709; IGI with Ablim1 (positively regulates transcription by RNA polymerase II) PMID:17194709; IGI with Ablim2 (positively regulates transcription by RNA polymerase II) PMID:17194709; IGI with Ablim3 (positively regulates transcription by RNA polymerase II) PMID:17194709 | involved in, IBA
- Acvr1: involved in, IMP (occurs in superior endocardial cushion; has input Msx1; occurs in superior endocardial cushion; has input Snai1) PMID:16140292; IEA; ISO
- Acvrl1: involved in, IMP (has input Efnb2; occurs in blood vasculature) PMID:12941632; IEA; ISO
- Adcyap1: involved in, ISS; ISO; IEA
- Adrb2: acts upstream of or within, IGI with Atf4 (positively regulates transcription by RNA polymerase II; has input Tnfsf11) PMID:15724149
- Agap2: acts upstream of or within, IMP (has input Ccnd1) PMID:20075866
- Ago1: acts upstream of or within, IDA PMID:22053081 | involved in, IMP (has input Ccnb1) PMID:22053081; IEA; ISO
- Agrn: acts upstream of or within, IDA PMID:9422725 | involved in, ISO; IEA
- Ahi1: involved in, IMP (has input Hap1; has input Ntrk2) PMID:20956301
- Aire: acts upstream of or within, IDA (has input Tff3) PMID:17599412; IDA (has input Ins2) PMID:17599412; IDA (has input Mup1) PMID:17599412; IDA (has input Mucl2) PMID:17599412; 4 more | involved in, IBA; IEA; ISO
- Akirin1: involved in, IMP PMID:30746755; IBA
- Akirin2: acts upstream of or within, IMP (has input Cxcl10) PMID:18066067; IMP (has input Bcl3) PMID:18066067; IMP (has input Il6) PMID:18066067; IMP (has input Ccl5) PMID:18066067 | involved in, IDA PMID:25107474; IBA
- Akt1: acts upstream of or within, IGI with Igf2 (has input Igf2) PMID:18762576 | involved in, IEA; ISO
- Alx1: acts upstream of or within, IDA PMID:9847249; IGI with Alx4 PMID:9847249 | involved in, IBA; IEA; ISO
- Alx4: acts upstream of or within, IDA PMID:9786416; IDA PMID:9847249; IGI with Alx1 PMID:9847249 | involved in, IDA PMID:9847249
- Anxa2: involved in, IDA PMID:23415230
- Apbb1 (amyloid beta precursor protein binding family B member 1): acts upstream of or within, IGI with Kat5 (has input Mme) PMID:15944124; IGI with App (has input Mme) PMID:15944124 | involved in, ISO
- App: acts upstream of or within, IDA (has input Mme) PMID:15944124; IGI with Apbb1 (has input Mme) PMID:15944124; IGI with Kat5 (has input Mme) PMID:15944124 | involved in, ISO
- Ar: acts upstream of or within, IDA PMID:16254014; IGI with Ube3a (has input Klkb1) PMID:16254014; IMP PMID:17332066; IDA (occurs in Sertoli cell; positively regulates transcription by RNA polymerase II; has input Rhox5) PMID:21427128; 3 more | involved in, ISS; IBA; IEA; ISO
- Arid2: acts upstream of or within, ISO PMID:16782067
- Arid3a: acts upstream of or within, IGI with Arid3c (has input Igh-VS107) PMID:21955986 | involved in, IMP (has input Ighvhs107.a3.106) PMID:15456761
- Arid3b: involved in, IDA (has input Igh-VS107) PMID:8543152
- Arid3c: acts upstream of or within, IGI with Arid3a PMID:21955986
- Arid4a: acts upstream of or within, IGI with Ar (positively regulates transcription by RNA polymerase II) PMID:23487765; IGI with Rb1 (positively regulates transcription by RNA polymerase II) PMID:23487765
- Arid4b: acts upstream of or within, IGI with Ar (positively regulates transcription by RNA polymerase II) PMID:23487765; IGI with Rb1 (positively regulates transcription by RNA polymerase II) PMID:23487765
- Arid5a: acts upstream of or within, IGI with Sox9 PMID:21346191
- Armcx3: acts upstream of or within, IGI with Sox10 (has input Chrna3) PMID:19304657; IGI with Sox10 (has input Chrnb4) PMID:19304657
- Arnt: acts upstream of or within, IGI with Hif1a (has input Epo) PMID:15766748; IGI with Rara (has input Epo) PMID:15766748; IGI with Rarb (has input Epo) PMID:15766748; IGI with Rarg (has input Epo) PMID:15766748; 5 more | involved in, ISS; IEA; ISO
- Arnt2: acts upstream of or within, IDA (has input Dbn1) PMID:14701734; IDA (has input Npas4) PMID:14701734; IGI with Sim2 (has input Dbn1) PMID:14701734; IGI with Sim2 (has input Npas4) PMID:14701734 | involved in, IDA PMID:8657146; IEA; ISO
- Arx: involved in, IMP (has input Kdm5c; occurs in brain; happens during late embryo) PMID:31691806; IEA; ISO
- Ascl1: acts upstream of or within, IDA PMID:17141158; IGI with Pou3f2 (has input Dll1) PMID:17141158; IGI with Pou3f3 (has input Dll1) PMID:17141158; IDA (has input Tubb3) PMID:23434913; 7 more | involved in, IBA; IEA; ISO
- Ascl2: involved in, IDA PMID:10611232; IGI with Tcf3 PMID:10611232; IMP (has input Cxcr5; has input Cxcr4) PMID:24463518; IGI with Tcf4 (has input Sox9; has input Nr2e3; has input Myb) PMID:25620640; 2 more
- Ascl5: involved in, IMP PMID:30426815
- Ash1l: acts upstream of or within, IDA (occurs in macrophage; positively regulates transcription by RNA polymerase II) PMID:24012418
- Ash2l: acts upstream of or within, IGI with Tbx1 PMID:20463296
- Asxl1: involved in, IDA PMID:16606617; IBA
- Atf1: involved in, IDA PMID:12871976; ISO; IEA
- Atf2 (activating transcription factor 2): acts upstream of or within, IGI with Creb5 PMID:19948881 | acts upstream of or within positive effect, ISO (has input Ddit3) PMID:17267404 | involved in, IDA (part of gene expression) PMID:16405968; IMP (has input Ddit3) PMID:17267404; IMP (part of MAPK cascade; part of JNK cascade; part of cellular response to virus; has input Il23a) PMID:18802055; IDA (part of cellular response to anisomycin) PMID:19584270; 4 more
- Atf3: involved in, IGI with Trp53 (has input Tnfrsf10b) PMID:24939851; ISO; IEA
- Atf4: acts upstream of or within, IDA PMID:12749859; IGI with Adrb2 (positively regulates transcription by RNA polymerase II; has input Tnfsf11) PMID:15724149; IGI with Satb2 PMID:16751105; IDA (has input Bglap) PMID:27812542; 2 more | involved in, IMP PMID:10885750; IMP PMID:12667446; IDA PMID:12871976; IMP (has input Hspa5; part of response to endoplasmic reticulum stress) PMID:12871976; 7 more
- Atf6: acts upstream of or within, IDA PMID:19615339 | involved in, IEA; ISO
- Atm: involved in, IMP (has input Zfhx3; part of cellular response to retinoic acid; has input Pdgfrb; has input Itga8; has input Col3a1) PMID:20876357
- Atmin: involved in, IDA PMID:22167198; IEA
- Atoh1: acts upstream of or within, IMP (positively regulates transcription by RNA polymerase II; has input Barhl2) PMID:15788459; IMP (has input Nbl1) PMID:16325379; IDA (has input Nr2f6) PMID:16679559 | involved in, IDA (has input NCBI_Gene:55502) PMID:17826772; IBA
- Atrx: acts upstream of or within, IGI with Ar (occurs in Sertoli cell; positively regulates transcription by RNA polymerase II; has input Rhox5) PMID:21427128 | involved in, IEA; ISO
- Atxn1: acts upstream of or within, IMP (positively regulates transcription by RNA polymerase II) PMID:18216249
- Atxn7: acts upstream of or within, IMP (positively regulates transcription by RNA polymerase II) PMID:18216249 | involved in, IBA
- Bach1 (BTB and CNC homology 1, basic leucine zipper transcription factor 1): involved in, IDA (has input NCBI_Gene:3043) PMID:8887638
- Bag1 (BCL2-associated athanogene 1): acts upstream of or within, IDA PMID:20516211
- Barhl1: acts upstream of or within, IDA PMID:18212062
- Barhl2: acts upstream of or within, IDA PMID:18212062
- Barx2 (BarH-like homeobox 2): acts upstream of or within, IDA (positively regulates transcription by RNA polymerase II; has input Col2a1) PMID:15800003 | involved in, IEA; ISO
- Batf: involved in, IMP PMID:22983707
- Baz1b: involved in, NAS PMID:26044184
- Bcl11b: acts upstream of or within, IMP (positively regulates transcription by RNA polymerase II; has input Tcrb) PMID:12717433; IDA (positively regulates transcription by RNA polymerase II; has input Il2) PMID:16809611; IGI with Cd28 (positively regulates transcription by RNA polymerase II; has input Il2) PMID:16809611; IDA (has input Ngef) PMID:18595722; 6 more | involved in, IBA
- Bcl3: acts upstream of or within, IDA (has input Gata3) PMID:16081776
- Bcl9: acts upstream of or within, IGI with Pygo1 PMID:15574752; IGI with Bcl9 PMID:15574752; IGI with Bcl9l (positively regulates transcription by RNA polymerase II; has input Axin2) PMID:19699733; IGI with Wnt3a (positively regulates transcription by RNA polymerase II; has input Axin2) PMID:19699733 | involved in, IBA
- Bcl9l: acts upstream of or within, IGI with Bcl9 (positively regulates transcription by RNA polymerase II; has input Axin2) PMID:19699733; IGI with Wnt3a (positively regulates transcription by RNA polymerase II; has input Axin2) PMID:19699733 | involved in, IBA; ISO
- Bhlha15: acts upstream of or within, IDA (has input Gjb1) PMID:12829745; IDA (has input Gjb1) PMID:15024058 | involved in, IMP (has input Gjb1) PMID:15024058; IBA
- Bhlhe23: acts upstream of or within, IDA PMID:11863370 | involved in, IBA
- Bmal1: acts upstream of or within, IGI with Clock (has input Per1) PMID:16606840; IDA PMID:19217292; ISO | involved in, IDA PMID:14672706; IDA PMID:15147242; IDA (has input Per1) PMID:15193144; ISO
- Bmp2: acts upstream of or within, IDA (positively regulates transcription by RNA polymerase II) PMID:10391928; IDA (has input Fos) PMID:1468569; IMP (positively regulates transcription by RNA polymerase II; has input Nfatc1) PMID:16314491; IMP (positively regulates transcription by RNA polymerase II; has input Has2) PMID:16314491; 14 more | involved in, IMP (has input Notch1) PMID:20890042; ISO
- Bmp3: acts upstream of or within, IDA (has input Fos) PMID:1468569
- Bmp4: acts upstream of or within, IGI with Msx1 (has input Ptch1) PMID:10340755; IDA (positively regulates transcription by RNA polymerase II) PMID:10391928; IDA (has input Ccnd1) PMID:18692041; IDA (has input Id1) PMID:18692041; 19 more | involved in, IMP (has input Pitx2; has input Sema3c; has input Hand2; has input Hand1) PMID:15070745; ISO
- Bmp6: involved in, IMP (occurs in liver; has input Hamp; occurs in liver; has input UniProtKB:P20067; occurs in liver) PMID:19252488; IEA; ISO
- Bmp7: acts upstream of or within, IGI with Ep300 (has input T) PMID:16801560; IGI with Nanog (has input T) PMID:16801560
- Bmpr1a: acts upstream of or within, IDA PMID:19416967 | involved in, IMP (occurs in atrioventricular valve; has input Postn) PMID:16037571; IMP (has input Mmp9; occurs in aorta wall; has input Mmp2; occurs in aorta wall) PMID:18667463; IEA; ISO
- Bmpr2 (bone morphogenetic protein receptor type 2): involved in, IMP (has input Postn; occurs in conotruncal ridge) PMID:12441304; IEA; ISO
- Brca1: involved in, IMP (has input Dnmt1; causally upstream of negative regulation of gene expression via chromosomal CpG island methylation) PMID:20820192; IEA; ISO
- Brd3: acts upstream of or within, ISO | involved in, IEA; ISO
- Bsx: acts upstream of or within, IDA (has input Agrp) PMID:17550780; IDA (has input Npy) PMID:17550780; IGI with Foxo1 (has input Agrp) PMID:17550780; IDA PMID:17353277 | involved in, IDA PMID:17353277
- Calcoco1: acts upstream of or within, IGI with Ahr PMID:15383530 | involved in, IDA PMID:14690606; IBA
- Camta1: involved in, IDA PMID:25049392
- Camta2: acts upstream of or within, ISO | involved in, IDA PMID:25049392; IEA
- Carf: involved in, IDA (has input NCBI_Gene:24225) PMID:11832226; IMP (has input NCBI_Gene:24225) PMID:11832226
- Carm1: acts upstream of or within, IGI with Ep300 PMID:15616592
- Cask: acts upstream of or within, IGI with Tbr1 (has input Grin2b) PMID:15584924
- Cavin2 (caveolae associated 2): acts upstream of or within, ISO PMID:18332105
- Cavin4: acts upstream of or within, IDA PMID:18332105; ISO PMID:18332105
- Cbfb: acts upstream of or within, IDA PMID:12434156
- Ccl3: involved in, IMP (has input UniProtKB:P05555; has input Tnf) PMID:15155903
- Ccpg1: acts upstream of or within, IGI with Mcf2l PMID:17000758
- Cd200: acts upstream of, ISO
- Cd28: acts upstream of or within, IGI with Bcl11b (positively regulates transcription by RNA polymerase II; has input Il2) PMID:16809611
- Cdiptos: acts upstream of or within, IMP (has input Yap1) PMID:35122073
- Cdk5rap3: acts upstream of or within, IGI with Crebbp PMID:16012757
- Cdkn2a: involved in, IMP (has input Pten) PMID:19057511; ISO
- Cdon: acts upstream of or within, IGI with Myod1 (has input Ckm) PMID:15572127; IGI with Neurog1 PMID:16648472; IGI with Myod1 PMID:16648472
- Cdx1: acts upstream of or within, IDA (has input Hoxa7) PMID:7585967 | involved in, ISS; IEA; ISO
- Cdx2: involved in, IDA PMID:9512360; IDA PMID:9933478
- Cebpa (CCAAT/enhancer binding protein alpha): acts upstream of or within, IDA PMID:18632661; ISO PMID:7959007 | involved in, IDA (has input NCBI_Gene:1441) PMID:10233885; ISO; IEA
- Cebpb: acts upstream of or within, IDA (positively regulates transcription by RNA polymerase II; has input Apob) PMID:10859308; IGI with Plac8 (positively regulates transcription by RNA polymerase II; has input Cebpb) PMID:22078933; IGI with Atf4 (has input Slc20a1) PMID:27812542; IGI with Atf4 (occurs in vascular associated smooth muscle cell; has input Slc20a1; has input Slc20a2) PMID:27812542; 1 more | involved in, EXP PMID:11792321; IDA PMID:18486321; IMP (has input Ptk2; occurs in fibroblast of cardiac tissue) PMID:25472717; ISO; 1 more
- Cebpd: acts upstream of or within, IDA PMID:18632661 | involved in, IDA (has input NCBI_Gene:3043) PMID:15833715; ISO; IEA
- Cela1: acts upstream of or within, IMP (positively regulates transcription by RNA polymerase II; has input Ptf1a) PMID:17222338; IMP (positively regulates transcription by RNA polymerase II; has input Mycn) PMID:17222338
- Cenpk: acts upstream of or within, IDA PMID:10996314
- Ces1d: acts upstream of or within, IMP (part of response to cold; has input Pparg) PMID:30862682
- Chchd2: involved in, ISS; IBA; IEA
- Chd7: acts upstream of or within, IMP (positively regulates transcription by RNA polymerase II; has input Cacna1e; has input Sema3c; has input Sema3a; has input Casq2) PMID:26102480
- Churc1: acts upstream of or within, ISO PMID:14651851
- Ciita: involved in, IDA PMID:32855215; IBA; ISO; IEA
- Cited2: involved in, IMP PMID:17932483; IEA; ISO
- Clock: acts upstream of or within, IGI with Bmal1 (has input Per1) PMID:16606840; IDA PMID:19217292; ISO | involved in, IDA PMID:14672706; IDA PMID:15147242; IDA (has input Per1) PMID:15193144
- Cnbp: acts upstream of or within, IDA PMID:12706888
- Cnot7: acts upstream of or within, IDA PMID:7791755
- Creb1: acts upstream of or within, IDA (has input Cmya5) PMID:18252718; ISO PMID:8798441 | involved in, IDA PMID:20852621; IMP (has input Zfhx3; part of cellular response to retinoic acid) PMID:20876357; IDA (part of positive regulation of gluconeogenesis) PMID:34914893; ISO; 1 more
- Creb3l1: involved in, IDA (has input Hspa5; part of response to endoplasmic reticulum stress) PMID:15665855; ISO
- Creb3l2: involved in, IDA PMID:17178827
- Creb3l3: involved in, IMP (part of response to endoplasmic reticulum stress) PMID:16469704; ISO
- Creb3l4 (cAMP responsive element binding protein 3-like 4): acts upstream of or within, IDA PMID:15938716 | involved in, IMP PMID:15938716; IEA; ISO
- Creb5: acts upstream of or within, IGI with Atf2 PMID:19948881
- Crebbp: acts upstream of or within, IGI with Cdk5rap3 PMID:16012757; IDA PMID:7913207 | involved in, ISS; IBA; ISO; IEA
- Crem: acts upstream of or within, IGI with Fhl5 PMID:20488182; IGI with Spag8 PMID:20488182
- Cripto: acts upstream of or within, IGI with Foxh1 (has input Mixl1) PMID:17568773; IGI with Nodal (has input Mixl1) PMID:17568773
- Crtc1: acts upstream of or within, IDA (occurs in hippocampal neuron) PMID:23223304 | involved in, ISS; IBA; IEA; ISO
- Crtc2: acts upstream of or within, IGI with Kat2b PMID:24051374; IGI with Kat2a PMID:24051374; IGI with Wdr5 PMID:24051374; IDA PMID:24674967 | involved in, IBA
- Crtc3: acts upstream of or within, IDA (has input Rgs2) PMID:21164481; IDA PMID:24674967 | involved in, IMP PMID:30611118; IBA
- Crx: acts upstream of or within, IDA (has input Opn1sw) PMID:12407160; IGI with Thrb (has input Opn1mw) PMID:12407160; IDA (has input Rho) PMID:14613968; IDA (has input Opn1mw) PMID:15689355; 4 more | involved in, ISS (occurs in retina); IEA; ISO
- Csrnp1: involved in, IDA PMID:17726538
- Csrnp2: involved in, IDA PMID:17726538
- Csrnp3 (cysteine-serine-rich nuclear protein 3): involved in, IDA PMID:17726538
- Ctbp2: acts upstream of or within, IGI with Rxra PMID:23775127; IMP (has input Cyp26a1; has input Crabp2; has input Hoxb5) PMID:23775127; ISO
- Ctnnb1: acts upstream of or within, IMP (has input Pou3f2) PMID:15024079; IGI with Mitf (has input Dct) PMID:15729346; IGI with Pax3 (has input Dct) PMID:15729346; IGI with Sox10 (has input Dct) PMID:15729346; 9 more | involved in, IMP PMID:15110721; IDA PMID:16936075; IGI with Lef1 (has input Cacna1g; occurs in dorsal thalamus) PMID:20371816; IMP (has input Tert; occurs in embryonic stem cell) PMID:22723415; 5 more
- Cys1 (cystin 1): acts upstream of or within, IDA (occurs in kidney collecting duct cell; has input Myc; has input SO:0000167) PMID:24349431
- Cytl1: acts upstream of or within, IDA (positively regulates transcription by RNA polymerase II; has input Cytl1) PMID:17644814; IDA (positively regulates transcription by RNA polymerase II; has input Igf1) PMID:17644814
- Daxx (Fas death domain-associated protein): involved in, IMP PMID:22500635
- Dbp (D site albumin promoter binding protein): involved in, ISS; IBA; ISO; IEA
- Ddit3: involved in, IGI with UniProtKB:P01100 PMID:10523647; IGI with Jund (has input Jund) PMID:10523647; IMP (has input Ppp1r15a; part of response to endoplasmic reticulum stress) PMID:15601821; NAS (has input Ero1a; part of response to endoplasmic reticulum stress) PMID:15601821; 2 more
- Ddx21: involved in, NAS PMID:26044184
- Ddx41: acts upstream of or within, IDA (has input Ifnb1) PMID:21892174
- Dek: involved in, NAS PMID:26044184
- Dhx36: involved in, IDA PMID:21590736; IMP PMID:25611385
- Dicer1 (dicer 1, ribonuclease type III): involved in, IMP PMID:20805985
- Dll1: involved in, IMP (has input Nodal; has input Lefty2) PMID:12730124
- Dlx1: involved in, IMP PMID:21875655; ISS; IEA; ISO
- Dlx2: acts upstream of or within, IGI with Dlx6os1 (has input Dlx5) PMID:16705037; IGI with Dlx6os1 (has input Dlx6) PMID:16705037 | involved in, IDA PMID:14769946; IDA PMID:23371388
- Dlx3: involved in, IDA PMID:23371388
- Dlx5: acts upstream of or within, IGI with Mef2c (has input Dlx5) PMID:17420000; IGI with Mef2c (has input Dlx6) PMID:17420000 | involved in, IMP (part of BMP signaling pathway) PMID:20843790
- Dmrt1: involved in, IDA PMID:17605809; IDA PMID:20616082; IDA PMID:20951351
- Dmrt2 (doublesex and mab-3 related transcription factor 2): involved in, IMP PMID:17974128
- Dmtf1: involved in, IDA (has input Adm; has input Areg; has input Bcl3; has input Egr1; has input Junb) PMID:19816943
- Dot1l: acts upstream of or within, ISO PMID:15851025 | involved in, ISO
- E2f1: acts upstream of or within, IDA (has input Pola1) PMID:11004506; IDA PMID:12198120; IDA (has input Ei24) PMID:24014029; IGI with Tfdp1 PMID:7797074 | involved in, ISS; IEA; ISO
- E2f4: acts upstream of or within, IGI with Tfdp1 PMID:7797074 | involved in, ISS; IEA; ISO
- E4f1: acts upstream of or within, IDA PMID:12198120 | involved in, IEA
- Ebf1: involved in, IDA PMID:12446773
- Ebf2: acts upstream of or within, IGI with Pparg (occurs in brown adipocyte; has input Prdm16) PMID:23499423; IGI with Rxra (occurs in brown adipocyte; has input Prdm16) PMID:23499423 | involved in, IDA PMID:12139918
- Ebf3: involved in, IDA PMID:12139918
- Ebf4: involved in, IDA PMID:12139918; IEA; ISO
- Efcab7: involved in, IMP PMID:24582806
- Egln1: involved in, IMP (has input Atp13a2; occurs in midbrain dopaminergic neuron; part of intracellular iron ion homeostasis) PMID:26818499
- Egr1: involved in, IMP PMID:11100120; IMP (has input Pten; part of cellular response to gamma radiation) PMID:19057511; IDA (has input Egr1) PMID:20018936; IDA (has input Npas4; has input Galnt9) PMID:31467272; 4 more
- Egr2: acts upstream of or within, IDA (has input Hoxb2) PMID:8093858 | involved in, IDA PMID:18396140; IDA PMID:8093858; ISS; IEA; 1 more
- Egr3: involved in, IDA PMID:14560009
- Eif2ak3: involved in, IMP (has input Ddit3; part of response to endoplasmic reticulum stress; has input Atf3; part of response to endoplasmic reticulum stress) PMID:14729979
- Eif4a3 (eukaryotic translation initiation factor 4A3): acts upstream of or within, IDA PMID:18480465
- Elf1: involved in, IMP (has input Cd1d1) PMID:16002702; ISS; IEA; ISO
- Elf3: acts upstream of or within, IGI with Spic PMID:16630543; IGI with Etv2 PMID:16630543 | involved in, IDA (has input Tgfbr2) PMID:11893733; IMP (has input Tgfbr2) PMID:11893733; IEA
- Elf4: involved in, IDA PMID:12387738; IEA; ISO
- Elf5: involved in, IDA PMID:9840936
- Elk1: acts upstream of or within, ISO PMID:19029245 | involved in, ISS; IEA; ISO
- Ell3: involved in, IMP PMID:23273992; IEA; ISO
- En1: acts upstream of or within, IDA PMID:9102311
- En2: acts upstream of or within, IDA PMID:9102311
- Eng: involved in, IMP (occurs in heart; has input Bmp2) PMID:19703439; IMP (occurs in endocardial cushion; has input Snai1) PMID:19703439; ISO
- Eomes: acts upstream of or within, ISO PMID:21245162 | involved in, IMP PMID:30186101
- Ep300 (E1A binding protein p300): acts upstream of or within, IGI with Rora PMID:15199055; IGI with Ppargc1a PMID:15199055; IGI with Carm1 PMID:15616592; IGI with Bmp7 (positively regulates transcription by RNA polymerase II) PMID:16801560; 3 more | involved in, IDA PMID:20955178; IDA PMID:9512516; ISS; IBA; 2 more
- Epas1: acts upstream of or within, IDA PMID:12464608; IGI with Ets1 PMID:12464608; IDA (has input Fxn) PMID:17322295; IMP (positively regulates transcription by RNA polymerase II; has input Epo) PMID:17404621; 3 more | involved in, ISO; IEA
- Epc1: acts upstream of or within, ISO PMID:10976108; ISA PMID:17192267
- Ercc6: involved in, NAS PMID:26044184
- Esr1: acts upstream of or within, IMP (positively regulates transcription by RNA polymerase II) PMID:17901126; ISO PMID:11544182 | involved in, IEA; ISO
- Esrra: acts upstream of or within, IDA (has input Spp1) PMID:18234909 | involved in, IDA (has input Spp1) PMID:18234909; IMP PMID:21106753
- Esrrb: acts upstream of or within, IDA PMID:22977234 | involved in, IDA PMID:18662995; IMP (occurs in embryonic stem cell) PMID:27723719
- Esrrg: involved in, IDA PMID:10428842; IMP PMID:15149736
- Ets1: acts upstream of or within, IDA (has input Kdr) PMID:12464608; IGI with Epas1 (has input Kdr) PMID:12464608 | involved in, IDA (has input Atp2a3) PMID:12119294; ISO
- Etv2: acts upstream of or within, IGI with Elf3 PMID:16630543; IGI with Spic PMID:16630543 | involved in, IDA (has input NCBI_Gene:4312) PMID:12087183; IMP (has input NCBI_Gene:4312) PMID:12087183
- Etv4: acts upstream of or within, IMP (occurs in alveolar macrophage; positively regulates transcription by RNA polymerase II) PMID:22014525 | involved in, ISO
- Etv6: involved in, IDA (has input Fli1) PMID:17606295
- Evx1: acts upstream of or within, IDA PMID:1372434
- Eya1: acts upstream of or within, IGI with Six1 (has input Fgf8) PMID:21364285; IGI with Six1 (has input Neurog1) PMID:22513373; IGI with Six1 (has input Neurod1) PMID:22513373
- Fbln5: involved in, IMP PMID:17607303
- Fgf1: acts upstream of or within, IGI with Msx1 (has input Sdc1) PMID:8898217 | involved in, IEA; ISO
- Fgf10 (fibroblast growth factor 10): acts upstream of or within, IDA PMID:11287183
- Fgf2: acts upstream of or within, IDA (positively regulates transcription by RNA polymerase II) PMID:10391928; IGI with Msx1 (has input Sdc1) PMID:8898217; IDA PMID:9102311 | involved in, IEA; ISO
- Fgf4 (fibroblast growth factor 4): acts upstream of or within, IGI with Msx1 (has input Sdc1) PMID:8898217; IDA (has input Msx1) PMID:9477322
- Fgfr2: acts upstream of or within, IMP PMID:16989802 | involved in, IMP PMID:20410112
- Fhl5: acts upstream of or within, IGI with Spag8 PMID:20488182; IGI with Crem PMID:20488182 | involved in, IBA
- Figla: involved in, IDA PMID:9362457
- Fiz1: involved in, ISS (occurs in retina)
- Fli1: involved in, IDA (has input Fli1) PMID:17606295
- Flt3l: acts upstream of or within, IDA PMID:21048959
- Fos: acts upstream of or within, IMP (positively regulates transcription by RNA polymerase II; has input Fosl1) PMID:9294610 | involved in, IMP PMID:11925568; IEA; ISO
- Fosb: involved in, IDA PMID:12525489
- Fosl2: acts upstream of or within, IDA PMID:25547114 | involved in, IEA; ISO
- Foxa1: acts upstream of or within, IDA (has input Gcg) PMID:10049364; IGI with Gata4 (has input Gcg) PMID:15539431 | involved in, ISO; IEA
- Foxa2: acts upstream of or within, IDA (positively regulates transcription by RNA polymerase II; has input Apob) PMID:10859308; IDA (has input Wnt7b) PMID:11914369; IGI with Gata4 (has input Gcg) PMID:15539431; IDA (has input Lmx1b) PMID:22696295; 4 more | involved in, IDA (has input Abcc8; part of glucose mediated signaling pathway; has input Kcnj11; part of glucose mediated signaling pathway) PMID:11875061; ISO; IEA
- Foxa3: acts upstream of or within, IGI with Spdef (positively regulates transcription by RNA polymerase II; has input Agr2) PMID:19759516 | involved in, ISO; IEA
- Foxc1 (forkhead box C1): acts upstream of or within, IDA (has input Dll4) PMID:16678147 | involved in, IMP PMID:18187037; IDA PMID:18579532; IMP PMID:25808752; IMP PMID:28223138; 2 more
- Foxc2: acts upstream of or within, IDA (has input Dll4) PMID:16678147 | involved in, IMP PMID:18187037; IDA PMID:18579532; IEA; ISO
- Foxd1: acts upstream of or within, IDA (has input Pgf) PMID:13678594 | involved in, IDA (has input Pgf) PMID:13678594
- Foxf1: acts upstream of or within, IDA (has input Itgb3) PMID:17261592; IMP (has input Itgb3) PMID:17261592; IDA PMID:7958446; IDA PMID:9486531 | involved in, IEA; ISO
- Foxf2: acts upstream of or within, ISO PMID:8626802 | involved in, ISO
- Foxh1: involved in, IDA PMID:10349617; IMP (has input Mef2c; part of transforming growth factor beta receptor signaling pathway) PMID:15363409; IDA PMID:9858566; IBA; 2 more
- Foxi1: acts upstream of or within, IDA PMID:7958446 | involved in, IDA PMID:16159312; IEA; ISO
- Foxj1: acts upstream of or within, IDA PMID:16574095; IMP (has input Cfap43) PMID:31884020 | involved in, IDA PMID:27965440; IDA PMID:9096351; IEA; ISO
- Foxl2: acts upstream of or within, IDA PMID:12943993; IGI with Smad4 PMID:24739304
- Foxm1: acts upstream of or within, IDA (has input Lama4) PMID:15817462; IDA (has input Itgb3) PMID:17261592 | involved in, ISS; ISO
- Foxn1: involved in, IMP PMID:9108066
- Foxn4 (forkhead box N4): involved in, IDA PMID:23652001
- Foxo1: acts upstream of or within, IMP PMID:12783775; IGI with Bsx (has input Agrp) PMID:17550780 | involved in, IDA (part of insulin receptor signaling pathway; part of positive regulation of gluconeogenesis) PMID:34914893; ISS; IEA; ISO
- Foxo3: acts upstream of or within, ISO | involved in, IEA; ISO
- Foxp1: acts upstream of or within, IMP (positively regulates transcription by RNA polymerase II) PMID:20713518
- Foxp3: acts upstream of or within, IMP (positively regulates transcription by RNA polymerase II; has input Itch) PMID:16945588; IMP (positively regulates transcription by RNA polymerase II; has input Egr3) PMID:16945588; IMP (positively regulates transcription by RNA polymerase II; has input Rnf128) PMID:16945588; IMP (positively regulates transcription by RNA polymerase II; has input Cblb) PMID:16945588; 5 more | involved in, IEA; ISO
- Fubp3: acts upstream of or within, ISO | involved in, ISO
- Fzd4: involved in, IDA PMID:15035989; IEA; ISO
- Fzd5: acts upstream of or within, IMP (has input Gcm1) PMID:23610556 | involved in, IEA; ISO
- Gabpa: acts upstream of or within, ISO PMID:9857059 | involved in, IMP (part of neuromuscular junction development; occurs in myotube; occurs in nucleus) PMID:17325042; ISO
- Gabpb1: acts upstream of or within, ISO PMID:9857059 | involved in, IBA
- Gabpb2: acts upstream of or within, ISO PMID:9857059 | involved in, IBA
- Gata1: acts upstream of or within, IDA (positively regulates transcription by RNA polymerase II; has input Ifng) PMID:17505015; IGI with Lmo1 PMID:19011221; IDA PMID:19398553; IDA PMID:19411634; 4 more | involved in, IDA PMID:12200364; IMP (occurs in erythroid lineage cell; has input ENSEMBL:ENST00000252951) PMID:20133935; IBA; IEA; 1 more
- Gata2: acts upstream of or within, IGI with Lmo2 PMID:18184866; IGI with Ldb1 PMID:18184866; IGI with Tal1 PMID:18184866; IGI with Tcf3 PMID:18184866; 7 more | involved in, IBA; ISO; IEA
- Gata3: acts upstream of or within, IDA PMID:12127263; IDA (has input Zbtb7b) PMID:18776904; IDA PMID:2017177; IMP (has input Ecm1) PMID:21217760; 8 more | involved in, IBA; ISO; IEA
- Gata4: acts upstream of or within, IDA (has input Gcg) PMID:15539431; IGI with Foxa1 (has input Gcg) PMID:15539431; IGI with Foxa2 (has input Gcg) PMID:15539431; IGI with Zfpm2 (has input Epo) PMID:15766748; 7 more | involved in, IDA PMID:12845333; IDA PMID:21029371; IMP PMID:21220346; IBA; 2 more

GO term: positive regulation of transcription by RNA polymerase II
Any process that activates or increases the frequency, rate or extent of transcription from an RNA polymerase II promoter.
Identifier: GO:0045944
Synonyms: activation of transcription from RNA polymerase II promoter; positive regulation of transcription from Pol II promoter; positive regulation of transcription from RNA polymerase II promoter; stimulation of transcription from RNA polymerase II promoter; up regulation of transcription from RNA polymerase II promoter; up-regulation of transcription from RNA polymerase II promoter
Parent terms: is a regulation of transcription by RNA polymerase II; is a positive regulation of DNA-templated transcription
Regulates: positively regulates transcription by RNA polymerase II
Child terms with annotated genes: carbon catabolite activation of transcription from RNA polymerase II promoter (1); positive regulation of transcription of Notch receptor target (6); positive regulation of transcription elongation by RNA polymerase II (58); positive regulation of transcription initiation by RNA polymerase II (69); positive regulation of snRNA transcription by RNA polymerase II (3)
